Organism: Mus musculus
Source: Mouse Genome Informatics, Mammalian Phenotype annotations of single-gene genotypes

Genes whose perturbation gives this phenotype (5):
- Cav2 (caveolin 2): Cav2<tm1(KOMP)Mbp>/Cav2<tm1(KOMP)Mbp> PMID:25269481
- Tnfrsf1a: Tnfrsf1a<tm4.1(TNFRSF1A)Gkl>/Tnfrsf1a<+> PMID:23676465
- Stat1 (signal transducer and activator of transcription 1): Stat1<tm1Rds>/Stat1<tm1Rds> PMID:16618773
- Id1 (inhibitor of DNA binding 1, HLH protein): Id1<tm1Zhu>/Id1<+> PMID:10537105
- Itgb3bp (integrin beta 3 binding protein (beta3-endonexin)): Itgb3bp<tm1.1Tfw>/Itgb3bp<tm1.1Tfw> PMID:28795467

Phenotype: tumor regression
a decrease in tumor size from a formerly larger state and/or a decrease in the extent of tumors in the body
Identifier: MP:0010537
Synonyms: tumour regression
Parent terms: is a abnormal tumor pathology
